hyperlysinemia
Xenopus tropicalis, Alliance of Genome Resources disease annotations

An amino acid metabolic disorder that involves an abnormal increase of lysine in the blood.

Identifier: DOID:9274
Synonyms: AASS-related disorder; familial hyperlysinemia; familial hyperlysinemias; hyperlysinemias; hyperlysinemia type I; Hyperlysinuria With Hyperammonemia
Parent terms: is a Metabolic Brain Diseases, Inborn; is a amino acid metabolic disorder
Evidence codes: IEA electronic annotation

Associated genes (1):
- aass (aminoadipate-semialdehyde synthase): implicated via orthology, IEA based on AASS (Hsa)
